thyroid hormone transport
Homo sapiens, Harmonizome dataset GO Biological Process Annotations 2025

The directed movement of thyroid hormone into, out of or within a cell, or between cells, by means of some agent such as a transporter or pore. (Gene Ontology, GO_0070327)

Link: http://amigo.geneontology.org/amigo/term/GO:0070327
Set type: biological process
Association: gene-biological process associations from curated gene annotations
Measurement: association by literature curation

Genes (8):
CRYM, SERPINA7, SLC16A10, SLC16A2, SLC3A2, SLC7A5, SLC7A8, SLCO1C1
